Organism: Escherichia coli K-12
Source: Gene Ontology annotations
Aspect: molecular function
Evidence codes: IDA direct assay

Genes annotated directly (1):
- rayT (REP-associated tyrosine transposase): enables, IDA PMID:22199259; IDA PMID:22885300

Complexes and other annotated entities (1):
- sbcCD DNA exo/endonuclease complex: enables, IDA PMID:9653124

GO term: DNA hairpin binding
Binding to a DNA region containing a hairpin. A hairpin structure forms when a DNA strand folds back on itself and intrachain base pairing occurs between inverted repeat sequences.
Identifier: GO:0032448
Parent terms: is a DNA secondary structure binding
